Organism: Homo sapiens
Source: Harmonizome dataset DepMap CRISPR Gene Dependency
Set type: cell line
Association: gene-cell line associations by sensitivity of cell line to gene knockdown
Measurement: relative cell proliferation

Genes (780):
LHX8, TBR1, SVIL, NEUROG1, ZNF568, FOXG1, ACVR2B, OTX2, PTPN13, PRTG, HLX, GALNS, DPT, ZCCHC3, ENOPH1, UBASH3B, PRKCG, OR9Q1, C5AR2, TMEM198, AMOTL2, ANXA6, FREY1, SPINK2, MLPH,
AJUBA, OR9Q2, GGT5, TLR1, MAGIX, CLDN8, RCAN3, NFIB, RGS12, TLCD2, ZNF419, TNNC2, MFSD6, MYLK3, MAGEB16, BPGM, PTPDC1, MRGPRG, TAF9B, MEGF8, PLD2, ZYX, TMPRSS12, ZMYND19, ZBTB18,
NAT14, NFIC, CD300LB, HCRTR2, KCNG1, NSD2, FRMD3, GRIK4, PDIK1L, NF2, STK31, GPRC5C, PRNP, SRSF12, FEZ1, CHRM2, NUP42, CHGB, EPN2, TEX14, PUS7, RSBN1, TMEM69, PGM5, GPR161,
MAP4K4, AMIGO2, TCEAL8, SMAD9, HERC3, SUFU, INSC, FKTN, RAP1GAP, SPTAN1, KRT71, SV2B, KDM4A, SMIM18, STARD8, THEMIS2, GSTP1, MEX3C, RAMP2, ORMDL3, TK1, ZNF208, BRD9, SEC24C, SH3PXD2A,
AGPAT4, SPATA2, H2BC7, OLAH, GRIA1, SOCS2, RAB5IF, XIRP1, KMT2E, ZNF165, KIF3C, PATZ1, GNAZ, ERICH6, LYPLA2, SHANK1, MED12L, NPEPL1, PRR5, MSI1, OR4C15, CENPQ, KRTAP20-3, DYNC2I2, SMYD3,
LARP7, C11orf52, GMEB1, LTA, FKBP15, SLC29A1, DYNLL2, CDK8, GTF2I, MMP11, PODXL2, PDCD10, ADGRA1, FAM81A, PRIMA1, XPO7, DTNA, TUBB3, SMAD4, PARP3, CEP63, GAS2L3, BPIFA3, GIPC3, GSC2,
CALHM6, CAPZA1, VIPR2, STAB2, CPA5, OSCP1, HIGD1B, MMP9, ZNF559, SIT1, ALOX15, SEPHS1, TRA2A, ARHGEF19, ASH1L, GNG13, NUP37, DQX1, PCDHA9, AKAP9, KIAA1671, ALDH9A1, SUN3, TGFBR1, CABP4,
SORBS3, FAM194C, RIMKLB, PHOX2A, ARHGAP21, TUBA3E, SGIP1, APOLD1, GSTA1, PASK, SLC25A45, RBBP8NL, CCL5, CFAP418, OR5P3, TMEM74, CDYL2, ACOX3, NRSN2, GEM, OBSL1, CA5B, CREB1, PRCD, DCC,
PRDM16, OR8J1, CCND2, SPANXN5, NCF1, CPLX1, WIPF2, USP15, MFAP5, WRN, UBL4A, SH2D1A, TMEM161B, STXBP1, LYRM9, UMOD, DISC1, NDRG3, NTSR1, IQGAP2, EDIL3, TSLP, USP14, LRIG2, LAPTM4B,
SPATA16, SLC71A1, KLHL14, SRD5A3, RAX2, MOSPD3, PLPPR5, MOV10L1, FAM162B, CLCN4, NICN1, ENHO, NAA40, CCL28, NUCB1, TMEM178A, FAM91A1, ODF1, GALNT4, ACTRT2, SLC17A2, HLA-B, PDIA3, CTNNA3, ESRRG,
BAZ2A, SLC38A9, PAX4, SPIRE2, GP9, TCEAL4, MRC1, PIK3R2, ZNF546, PRR14L, TFEC, HOXB3, ZNF410, DNAJC2, FIZ1, TPM2, APOL3, UCP3, IL13, SNX20, ZGRF1, TROAP, PADI3, PNMA6A, TNFRSF18,
STAC2, TMC2, GOLGA4, SIVA1, MANEAL, SMYD5, RBFOX3, CHRDL1, TMCC2, GDF1, VAMP1, MYL4, TMEM54, RENBP, MGST1, PPP1R35, PRMT7, TFAP2D, AGBL4, SMIM21, CYBA, GPR39, OR9A4, HDGFL2, PRR16,
ZNF277, UQCC6, EZH2, MATN2, SYNDIG1, OR2M4, OR52A1, BPIFB3, MEIS3, RTKN, ANK3, CXCL5, ZFYVE9, NDST4, OR51E2, CCDC28B, SLC6A9, SLC15A3, MINDY2, RDH13, C20orf144, CD7, SLC35G3, SPINK13, SKIDA1,
CCDC171, NLN, OR6M1, NEU1, FANK1, B3GNT4, C14orf180, ODF4, QTGAL, MAP10, PLA2G4F, UBP1, TF, SIAH1, CDYL, GPR18, ZC3H4, MTTP, PTGES3, CCDC78, EPCIP, FAM149B1, CELF1, DUSP10, POTEE,
FGD3, ANP32A, SPSB2, HIC2, LRRC43, ADAMTS12, LY6G5C, POU2F1, DIO3, LPXN, PKIG, BCL2L12, JMY, ZDHHC19, RARRES1, LECT2, ZNF100, OR51S1, MYO1E, KRTAP9-8, OR5K3, NGEF, LILRA5, PHIP, SLC16A1,
NR3C2, KRTAP5-9, RAD23B, SUPT20H, GPHA2, CCDC47, TEX11, PTRH1, PSME1, GRB7, GDPD1, OR2A25, LHX1, CDR2, SLC46A2, SLX9, INPP5B, TBC1D2, VWA3B, TRIM40, ZNF543, MPPE1, TTC21A, CCDC121, PLAA,
CASP10, CLEC12A, SMARCC1, IFNB1, KRTAP12-4, UBE4B, OR2K2, SH3BGRL3, PPP4R3A, TMEM37, ADAMTSL4, MAPRE1, VPREB3, PLK3, DNAH9, NUDT22, TMEM64, PWWP2B, P2RY10, CDH19, TNFRSF1B, OTUB1, RBPJL, NTAQ1, FUS,
PGAP1, SEZ6, ARMC3, ITGB1BP1, LCN10, SNTA1, RAD51B, NHERF4, QRICH1, EIF3K, ATP5IF1, LMO3, SLC25A41, ZNF414, LPIN3, PTGER2, SLX4, IRF9, H2BW1, RBPMS2, COL20A1, HPGD, BCL11B, ZNF490, FHOD1,
VDAC2, C5orf47, FGF4, ZNF536, CYP27B1, SSX3, CCNE2, KRTAP6-2, KLHDC9, MANBAL, TMEM59L, BTBD18, HHATL, OPN5, ETNPPL, CEP57, MIA, STK33, MXD4, CSDC2, CEP85L, ABCC9, MYL10, CEP97, ZNF622,
SMARCD1, BRPF1, CANT1, PCDHA13, ANKRD11, ERI3, ZNF195, SGSM1, FGD5, DCTPP1, INAVA, ZDHHC5, MBNL1, TAGAP, RNASEH2B, TP53I3, FZD7, NALF2, FRZB, WNT3, OGA, MED16, SIX1, LDB1, CEP85,
TMEM235, CACNG1, RBM5, KBTBD12, MPHOSPH8, ZNF114, ACOT11, S1PR4, EIF4G3, CFAP157, LHFPL2, LRRC14, CAPN1, RNASEH2A, PIP, SLC2A14, KIAA2013, ECT2L, ZPBP2, LCP1, HES7, RCOR3, PNMA1, PUM3, TM4SF18,
SMOC1, ACAD10, MYH7, UNG, FAM186B, RIMBP2, P3H4, HTRA1, PIEZO1, FBXO17, FAM53A, RAVER1, CIBAR2, DDI2, FBXO33, TNFRSF10C, YIPF1, CLDN14, CXorf38, ZEB1, LONRF3, CCL11, WFDC12, PTCH2, SCAF8,
CHI3L2, ATXN7L3B, KIRREL1, ZNF653, SULT1A1, MRO, CDC42EP1, BAIAP2, MIB1, SMCO1, NCDN, ANKRD17, BTN2A2, TMC4, PRKAB2, PRR12, OAS2, CDR2L, TTC14, C12orf71, SPG7, ADAT2, UBE2R2, RPRD2, PRDX3,
NOSIP, KEAP1, ZDHHC18, ZDHHC9, UBE2E1, KRABD2, SYNCRIP, ZCCHC7, TOB2, MARCHF6, OR4K14, CNBP, TEX44, DUSP12, DNAL1, TNRC18, IBSP, SVBP, IFNA7, MTRR, WDR86, PABIR1, FSTL4, CDIN1, DRICH1,
TGFA, HSD17B11, HCAR1, AFAP1L1, MLNR, CSTF2, H2BC17, RNFT1, CFAP119, TIPE1, ZRANB2, CYSLTR2, EED, SH3PXD2B, ARHGAP12, PIK3R1, TMEM63B, TRAPPC2L, OR5H6, PLIN2, AP3M1, POMC, MGLL, OR4C6, RBIS,
COG7, CYREN, LRP11, TP53BP1, MOSPD1, RGL3, FAM228A, INSL3, TMEM202, ZNF468, MYO5C, DCST2, TUBG2, ZNHIT1, TNFSF9, DENND6A, MYRF, DEFA5, SH3BP4, XPC, KCTD14, GSDMA, CTC1, ADCY7, TMEM87B,
GNMT, ABHD17A, ABCC11, PCDHGA4, EDF1, NMNAT1, EIF3L, TBC1D15, KLHL35, SLC52A3, ENSA, ESM1, ARMC1, ZNF280A, AKNA, CEP135, AKAP12, TMEM176A, AKIRIN1, H3C11, EPB41L2, SLC27A3, WSB1, ZBTB4, PSTPIP1,
AXDND1, UNC13B, DNAI1, SFR1, KRTAP10-2, CCNC, ZNF292, BNC1, KCND1, OR2M2, APOL2, UBAP2L, RFWD3, FAM170A, GRIN1, CORO2A, GOLIM4, ACD, KCNA5, DEGS1, HLA-G, SAA4, TECRL, PCDHGA7, PITPNM2,
SPATS2L, MAGEA4, SLC36A2, TEDC1, SRPK1, CRNN, TCAIM, KDSR, LRP1, PRKG2, TARBP2, TMCO6, TMEM181, ZSWIM3, CCDC170, PHYHIP, ZNF629, EDC3, HMGA2, GNRHR, ZBTB3, DBX2, ZBTB34, GYS1, USP17L13,
PSORS1C1, CCL23, BAAT, NECAB2, FXYD3, NUP188, MXRA7, NID1, LCMT1, POTEM, PGGHG, TTC31, REC8, HSD17B13, BCAS1, CHD7, CDK5, INTS13, ZNF222, HSPA14, HOXC4, ATP5MC2, RANBP3, ADK, CUL7,
RNF2, LMNB1, WNT5B, NTN4, C11orf65, OR5H14, BCL7B, SAMTOR, CLRN3, IFT80, TNRC6A, DPCD, SRPK2, CENPO, FGF3, DMD, TRIM44, SRRD, ZNF282, CHDH, OAF, PYM1, NACC1, WNT10B, KDM2B,
PRRC1, CCDC12, C12orf56, EPX, UCN3

Set: D283MED
Link: https://depmap.org/portal/cell_line/ACH-000055
